HEYL (hes related family bHLH transcription factor with YRPW motif like)
Homo sapiens, ChEA3 tissue library, endocrine glands

Content: genes co-expressed with the factor in samples of this tissue

Co-expressed genes (300):
AEBP1, C1QTNF1, PLPP1, GIPC3, PHYHIP, NES, ZNF219, C1QTNF5, COL18A1, PLXND1, TMEM204, APLNR, PDGFRB, SUSD2, MGP, EMILIN1, BCL2L10, EVX1, CTSF, CD248, GHDC, APOE, SCD5, PDK2, TPPP3,
TPD52L1, PALM, COXFA4L2, CYGB, SCGB3A1, PEX6, UNC5B, TGFB3, OR51E1, TRDJ2, SLC38A10, PIK3R2, PCDH12, STAT5A, FLOT1, SMARCD2, PCDHB4, NGFR, ADAMTSL2, IGFBP6, CASKIN2, CDIPT, MXD4, C1R, SREBF1,
SERPING1, SYNPO, ALAD, DENND2B, ADRA1B, C2CD4D, STAT5B, WNT6, RP11-216L13.16, DLX1, TNFSF12, P4HTM, HS6ST1, CREBL2, PGR, VSTM4, KCNQ1, RBM15B, FBLN5, MMRN2, ZER1, MXRA8, ARHGEF40, DEXI, TNS2,
CD14, MVP, NHERF2, CFI, PIP5K1C, PBXIP1, KLK12, GNL1, AMIGO1, ABCC3, MYO7A, COQ8A, C1RL, TRDC, SLC16A8, ADRA2C, PPEF1, NOTCH3, TPSAB1, EPHX1, SH3RF3, CLU, TAOK2, ELFN1, BCL6B,
C4B, LTBP3, LSR, PODXL2, PDZRN3, TMEM129, THRA, CD207, STARD10, SHISA8, SPATA20, EDNRB, LRRC32, LGALS7B, UNC93B1, FAM43B, C3, TNFRSF1A, SFTPA1, HSPG2, ERG, HPCAL4, ADD1, KLF14, AOX1,
EFHD1, RIPPLY1, SERPINA1, MFSD6, DHX58, REN, LUM, AKT1, CDH5, TPSD1, PDE9A, CYSLTR2, CLEC3B, PIGQ, KNDC1, DDR2, NAALADL1, ATP13A1, FBXL16, TTC7A, A2M, MVB12B, QRFPR, PPP1R1B, LAMB2,
RAB11FIP3, VWA1, PCOLCE, UBE2QL1, GRAP, ZBTB42, SSBP4, BABAM2, C7, BGN, CSDC2, ISLR, TNFRSF8, GPR4, RAMP3, GGT5, CLIP3, GPR108, NHSL3, DYNC2I2, ARAP1, CAMK1, CENPB, ADRA2B, TNFSF13,
COMP, B3GALT6, ABHD17A, ACTA2, MAP3K11, GPIHBP1, TBC1D9B, THEM6, MAP3K5, PDGFD, VTN, TAF6L, TLE5, LINGO1, NXPH1, ABHD16B, FZD10, CBLN4, GNAO1, PRR15, DAG1, NKX2-4, BAHCC1, NFKBIL1, TFE3,
VPS26B, UBTFL6, ABHD14B, ASMTL, TMEM25, ZNF428, PSMC1P5, COPG2, PEBP1, SNTB1, FKBP9, HTR2B, TMEM248, AVPR1A, LRRC47, S100A5, GASK1B, ADGRA2, LKAAEAR1, CYB561A3, CH25H, RASD2, RAMP2, LY6D, FKBP8,
HGF, STEAP4, SSTR3, INMT, C4A, MAPK13, ASAP3, NEURL1B, COX4I2, ANKS1A, PRRX2, TIMP3, TMEM165, AQP1, CD34, C3orf36, CD93, SPRYD3, STAB1, HEY2, HEBP2, ROBO4, FBXO21, FBXW5, TRIM8,
DLG5, MED29, LAMC3, ANTXR1, RAB25, CCDC106, SLCO2A1, TBX3, AUH, MAP3K6, HOXB6, TMEM94, GNB2, AGPAT1, RNF128, CDCA4P4, AWAT2, PLVAP, ADGRV1, CDC42EP4, COBLL1, PIGV, SIPA1, TSEN34, NTSR2,
DAB2IP, TIMP1, CRYGN, SUSD6, SMG6, H6PD, CST1, TBC1D4, AIP, C2CD2, FAM163B, GAK, CTSD, TNS1, CTDSP2, SART1, PCSK1N, APCDD1, SPON2, EIF3C, DYRK1B, CHI3L2, MINAR1, PARP10, COL10A1
